Gene list: positive regulation of DNA replication (GO:0045740)
Species: Drosophila melanogaster
Database: FlyEnrichr library GO Biological Process GeneRIF Predicted zscore
Set type: genes predicted for the term from their co-expression with genes already linked to it

Genes (17):
- YL-1 (YL-1)
- asl (asterless)
- polo (polo)
- Prp19 (Pre-RNA processing factor 19)
- HDAC1 (Histone deacetylase 1)
- Caf1-55 (Chromatin assembly factor 1, p55 subunit)
- Bub3 (Bub3)
- aurB (aurora B)
- His2Av (Histone H2A variant)
- Ran (Ran)
- Prp40 (pre-mRNA processing factor 40)
- Gen (XPG-like endonuclease)
- asun (asunder)
- FLASH (FLICE-associated huge protein)
- Nlp (Nucleoplasmin)
- MRG15 (MORF-related gene 15)
- ball (ballchen)
